GO term: negative regulation of extrinsic apoptotic signaling pathway via death domain receptors
Species: Canis lupus familiaris
Database: Gene Ontology annotations
Description: Any process that stops, prevents or reduces the frequency, rate or extent of extrinsic apoptotic signaling pathway via death domain receptors.
Identifier: GO:1902042
Synonyms: down regulation of extrinsic apoptotic signaling pathway via death domain receptors; down-regulation of extrinsic apoptotic signaling pathway via death domain receptors; downregulation of extrinsic apoptotic signaling pathway via death domain receptors
Parent terms: is a regulation of extrinsic apoptotic signaling pathway via death domain receptors; is a negative regulation of extrinsic apoptotic signaling pathway
Regulates: negatively regulates extrinsic apoptotic signaling pathway via death domain receptors
Aspect: biological process
Evidence codes: IBA biological aspect of ancestor; IEA electronic annotation; IMP mutant phenotype

Genes annotated directly (4):
- ARHGEF2 (Rho/Rac guanine nucleotide exchange factor 2): involved in, IMP PMID:22711822
- FAIM (Fas apoptotic inhibitory molecule): involved in, IBA; IEA
- FAIM2 (Fas apoptotic inhibitory molecule 2): involved in, IBA
- TMBIM1 (transmembrane BAX inhibitor motif containing 1): involved in, IBA; IEA

Genes annotated directly: involved in, IEA (10):
- BRCA1 (BRCA1 DNA repair associated)
- FGB (fibrinogen beta chain)
- FGG (fibrinogen gamma chain)
- GPX1 (glutathione peroxidase 1)
- GSK3B (glycogen synthase kinase 3 beta)
- HMOX1 (heme oxygenase 1)
- PEA15 (proliferation and apoptosis adaptor protein 15)
- RNF34 (ring finger protein 34)
- SERPINE1 (serpin family E member 1)
- SFRP2 (secreted frizzled related protein 2)
